Transcription factor: ZNF429 (zinc finger protein 429)
Species: Homo sapiens
Database: ChEA3 tissue library, osteoblast
Content: genes co-expressed with the factor in samples of this tissue

Co-expressed genes (300):
FBXO15 RP11-124L9.2 ERVW-1 CFAP69 RP11-749H20.3 FGF13 ADH4 APOL4 EFCAB12 ANKRD36BP2 CTCFL EYS NDUFB9P1 KCNV1 MPV17L RP11-455G16.1 DIPK2B CD6 RP11-1023L17.2 AC008072.1 EFCAB3 C4BPB INSL6 ZNF385C CAPS2
FCRL5 ASPA DNM1P51 ACSM2A SMAD2 ZNF670-ZNF695 CCL16 IGFL4 ADAM32 ZNF483 HTRA4 TAC4 B4GALNT2 TMC2 PATE4 PDE6A RP11-386I23.1 YBX1P7 AKR1B15 MEGF11 SLC28A2 CTD-2311M21.2 IQCF3 GOLGA2P5 SULT1C5P
SERPINA10 TPH2 TEX9 NCMAP RP11-452D2.2 ARHGAP15 NRSN1 SLC22A25 SPATA6L FYB2 RP11-346C16.6 ZNF562 ZNF430 IGSF6 CSMD3 GUSBP2 CIAO2AP1 CCDC122 ANXA13 SLC25A39P1 CCDC169 TMEM236 ZBP1 C10orf53 MYORG
GALR1 FER1L5 DNAJC19P6 NPAP1 INMT FAM47E HCAR1 HMGN1P12 RDH16 HTN1 TRAPPC3L CCDC30 ZNF471 AGO3 COX5BP3 TMPRSS4 RORC ASB4 RP11-467I20.4 KLRD1 STK33 ALOX12P2 ZNF233 ZNF19 HMGB1P23
CHP2 ZBTB3 RP11-98J23.1 STK31 ITK OTUD4P1 CYB5R4 ANKLE1 GTF2IP7 NXNL2 ACAP1 RP11-226E21.4 SFT2D2 ABO ZNF675 ONECUT3 ZNF765 DELEC1 ZNF611 RGSL1 POTEC MYLK3 CTD-2554C21.2 ADGRF1 ANKRD20A19P
SLC1A6 GADL1 KIAA2012 RP11-9J18.1 AP002962.1 ZNF766 ZNF426 H2BC15 PPP5D1P KCNE1 NOPCHAP1 SIGLEC8 RP11-526A4.1 ZBTB25 FAM186A TOGARAM2 UGT1A1 UNC80 OLA1P3 AL023806.1 RP11-384L8.2 SLC24A2 RP11-719K4.7 RPAP2 HELB
ACSM2B TBC1D32 ZNF26 ATP9B H2BC7 TCEANC ZNF382 FTO IBA57 SPATA17 CCDC125 F2RL3 ZNF383 ZNF546 RP5-1063M23.3 FAM228B OR11A1 CTD-2017C7.3 MARCKSL1P2 LCLAT1 CFAP221 GSTO2 SLFN12L EPPIN ELOA3P
AC011242.5 SLC6A20 LHFPL5 MRPS21P7 OR7D2 CYP46A1 RP11-823P9.3 CTD-2110K23.1 ACSM3 HLA-DQA1 LECT2 USP8 ACOXL AP3B2 RP11-646I6.3 MCCD1 SEC14L6 PIK3C2G FABP5P5 AC084290.2 ODF2L ZNF8 CATSPERB MGAT4C POU5F2
RP11-169L17.3 FRK RP1-76C18.1 ZNF571 RP11-475E11.2 ZSWIM1 REL H2AC11 H3C15 H3C14 SLC60A2 ZNF506 ADGRE2 FAM227B TOR1AIP2 DCDC1 SYCP1 MTRFR RP11-974F13.5 PPEF2 RP11-320P11.1 EML6 RP11-484L7.1 STMND1 ATP10B
LILRB4 PLEKHD1 ZNF557 OFD1P17 ABCB5 TTC16 LRRC74B DIP2C-AS1 ODAD1 ESCO1 ATXN3 UTS2B ZNF431 SCAI ZNF268 PLIN5 PCCA ZNF844 SEC14L5 RP11-381O7.3 NOL9 ATP5MGL PLLP AC109344.1 PRDM14
RP11-188P8.3 CFAP107 ERVFRD-1 CFTR ZNF891 C12orf76 TTC7B TTYH1 G6PC1 RP4-682E18.1 ZDHHC15 H4C14 ZNF814 ZNF124 NMNAT1 PRDM7 H3C10 AL596220.1 ZNF70 ZNF568 TMEM213 MTARC1 PCDHA4 ZNF445 ITPRID1
HTN3 MYO15A POU5F1B GRHL2 PLA2G10 CYB5R5 PCBD2 PTPN7 PCDHGB8P FBXL20 RP11-1J11.1 H2AC19 PDE12 ZNF519 MDM4 RP11-252A24.2 SLC35E3 MPPED2 ZNF774 PKD2L2 HYKK HNRNPA1P54 LSM3P2 RP3-492P14.2 ZNF442
